Disease: Guttmacher syndrome
Species: Homo sapiens
Database: GenCC gene-disease validity submissions
Identifier: MONDO:0008301

Genes (1):
- HOXA13 (homeobox A13): supportive (autosomal dominant, Orphanet) PMID:11968094
